Organism: Homo sapiens
Source: Comparative Toxicogenomics Database

Marker or mechanism genes (6):
- CFTR (CF transmembrane conductance regulator): PMID 16083808
- PPP1R9B (protein phosphatase 1 regulatory subunit 9B): PMID 18391768
- MET (MET proto-oncogene, receptor tyrosine kinase): PMID 18391768
- PIP (prolactin induced protein): PMID 18391768
- IL13 (interleukin 13): PMID 20358028
- AZGP1 (alpha-2-glycoprotein 1, zinc-binding): PMID 18391768

Disease: Sinusitis
Identifier: MESH:D012852
